# negative regulation of transforming growth factor beta receptor signaling pathway

Organism: Homo sapiens
Source: Harmonizome dataset GO Biological Process Annotations 2025
Set type: biological process
Association: gene-biological process associations from curated gene annotations
Measurement: association by literature curation

Any process that stops, prevents, or reduces the frequency, rate or extent of any TGF-beta receptor signaling pathway. (Gene Ontology, GO_0030512)

Genes (86):
ADAM17 ADAMTSL2 ARID4A ARID4B ASPN BAMBI BCL9L BMP2 BRMS1L CD109 CDH15 CIDEA CILP DAND5 EID2 EMILIN1 ENG FAM89B FBN1 FBN2 FKBP1A FKBP1C GDF15 HDAC1 HDAC2
HSPA1A HTRA3 HTRA4 IL17RD ING1 ING3 INTS9 LDLRAD4 LEMD3 LRRC32 LTBP1 MECOM MTMR4 NKX2-1 NRROS OGT OVOL2 PBLD PDPK1 PDZD2 PEG10 PMEPA1 PPARA PPARG PPM1A
PRDM16 RBBP4 RBBP7 SAP130 SAP30 SAP30L SIN3A SINHCAF SIRT1 SKI SKIL SKOR2 SLC2A10 SMAD6 SMAD7 SMURF1 SMURF2 SNX25 SNX6 SPRED1 SPRED2 SPRED3 SPRY1 SPRY2 SRFBP1
STUB1 SUDS3 TET1 USP15 VASN VEPH1 WFIKKN1 WFIKKN2 XBP1 ZBTB7A ZNF451

Link: http://amigo.geneontology.org/amigo/term/GO:0030512
